# Cowpox virus CPXV041 protein (gene: CPXV041 CDS)

Organism: Homo sapiens
Source: Enrichr library Virus-Host PPI P-HIPSTer 2020
Set type: human proteins that interact, or are predicted to interact, with a virus or viral protein
Resource: http://phipster.org/

Genes (241):
ASB13, TEX14, PPP1CA, CASP3, SRC, ANKRD20A2P, PPP1R13B, ANKRD49, NFKB2, CDKN2B, ANKS6, ASB3, CSNK2A1, NOTCH1, POTEG, ZDHHC13, POTEJ, PSMD10, ESPN, ANKRD2, ASAP1, ANKRD23, ZDHHC17, CASKIN1, ANK3,
APP, DGKZ, ANKRD55, ANKRD19P, ANKS3, BCL3, MYO16, ASB10, ASB9, SNCAIP, ANKRD18B, KANK3, ASB16, ASB5, YWHAB, BAG3, POTEB, YWHAE, TRPV6, ANKRD54, ANKRD36B, ANKRD24, ANKRD20A1, ANKS1A, ACAP1,
ANKRD60, A8MQB9, POTEI, TNKS, ANKRA2, NFKBID, ANKRD46, ANKFY1, ANKLE1, MPHOSPH8, NFKBIZ, ILK, CLPB, ANKRD10, ANKRD36C, CDKN2C, RFXANK, ANKIB1, TONSL, CAMTA1, ANKRD34B, ANKRD26P1, ANKRD35, SOWAHD, MTPN,
ANKRD52, PRKACA, PPP1R16A, TP53, ABTB2, TUBB4B, YWHAG, POTEM, YWHAZ, GSK3B, TRIM28, ASB4, POTEC, BARD1, PPP1R16B, ANKS1B, ANKRD1, HSPA5, POTEA, ANKRD20A8P, STAT3, KANK2, ABTB3, SOWAHB, SHANK1,
EHMT1, HACE1, RAI14, YWHAQ, ANKRD66, RNASEL, GABPB1, ANKK1, POTEB2, TNNI3K, ASB14, ANKRD53, UBC, INVS, EGFR, TNKS2, EHMT2, ANKAR, ANK2, GLS, CDK1, DAPK1, TUBA1A, GRK5, GABPB2,
TRPC6, CTTNBP2, DZANK1, BRCA1, STAT1, ANKRD33B, NFKBIL1, KANK1, MIB1, ANKRD6, A8MYG8, ANKS4B, MIB2, ANKRD50, TANC1, ANKDD1A, ANKRD20A4P, NOTCH3, ANK1, GLS2, POTEH, NOTCH4, ASB6, ANKRD42, TRPC5,
ANKMY2, ANKRD65, ASB8, PLA2G6, ANKRD63, NFKBIA, ASB1, ANKRD61, ANKRD31, ESR1, TRANK1, BCOR, TRPA1, FEM1A, ANKHD1, UACA, ASB12, ANKRD34A, TRPV5, ASAP2, NFKB1, POTEF, CDKN2D, ASPG, TUBB,
TANC2, NOTCH2, CASKIN2, ACAP3, ASB18, CLIP4, PPP1R12A, MAPK1, ANKEF1, TUBA1C, BANK1, GPANK1, ANKRD30B, ANKRD30A, ANKRD16, POTED, FEM1B, USH1G, DGKI, RIPK4, ESPNL, CDK6, MAPK3, ANKRD62, ANKRD29,
TRPC1, FANK1, ANKRD17, CDKN2A, ANKRD36, TRPV2, ASAP3, TUBB2A, FEM1C, ATM, NFKBIB, ANKRD22, ANKDD1B, GRB2, ASB11, HECTD1, KIDINS220, YWHAH, RELA, ANKRD11, SHANK3, ANKRD34C, ANKRD37, ANKRD26, OSBPL1A,
ANKRD44, ACAP2, PPP1CC, PPP1R12B, POTEE, ASB2, ASB7, ANKRD20A5P, ASB15, ANKRD28, ANKRD7, ANKRD33, GIT2, ANKRD20A3P, ANKRD27, ANKRD39
